Relations of Homo sapiens SLC25A38 in curated interaction databases, through Pathway Commons

SLC25A38 interacts with EMG1 (IntAct/BioGRID/HPRD) [PMID 16169070]; MARCHF5 (BioGRID) [PMID 26813789]; MFN1 (BioGRID) [PMID 26813789]; MFN2 (BioGRID) [PMID 26813789]; NOL12 (IntAct/HPRD) [PMID 16169070]; ZSCAN16 (IntAct/BioGRID/HPRD) [PMID 16169070].